Organism: Homo sapiens
Source: miEAA, miRTarBase mature

microRNAs (17):
hsa-let-7a-5p, hsa-let-7b-5p, hsa-miR-10a-5p, hsa-miR-1226-3p, hsa-miR-141-5p, hsa-miR-146a-5p, hsa-miR-146b-5p, hsa-miR-186-5p, hsa-miR-331-3p, hsa-miR-4663, hsa-miR-4691-5p, hsa-miR-589-5p, hsa-miR-6749-3p, hsa-miR-6792-3p, hsa-miR-7153-5p, hsa-miR-877-3p, hsa-miR-92a-3p

microRNA set: ZNF629
